microRNA set: microtubule organizing center (GO:0005815)
Species: Homo sapiens
Database: miEAA, GO Annotations indirect mature

microRNAs (583):
hsa-let-7a-5p, hsa-let-7b-5p, hsa-let-7f-2-3p, hsa-miR-1-3p, hsa-miR-100-5p, hsa-miR-101-3p, hsa-miR-103a-3p, hsa-miR-103b, hsa-miR-106a-3p, hsa-miR-106a-5p, hsa-miR-106b-5p, hsa-miR-107, hsa-miR-10a-5p, hsa-miR-10b-5p, hsa-miR-1185-1-3p, hsa-miR-1185-2-3p, hsa-miR-1199-5p, hsa-miR-1205, hsa-miR-1207-5p, hsa-miR-122-5p, hsa-miR-1224-3p, hsa-miR-122b-3p, hsa-miR-1237-3p, hsa-miR-1237-5p, hsa-miR-1238-5p,
hsa-miR-124-3p, hsa-miR-1247-3p, hsa-miR-1248, hsa-miR-1253, hsa-miR-125b-5p, hsa-miR-1260a, hsa-miR-1260b, hsa-miR-1266-3p, hsa-miR-1281, hsa-miR-1283, hsa-miR-1285-3p, hsa-miR-1287-5p, hsa-miR-1288-5p, hsa-miR-129-5p, hsa-miR-1296-3p, hsa-miR-1301-3p, hsa-miR-1303, hsa-miR-130a-3p, hsa-miR-130b-3p, hsa-miR-130b-5p, hsa-miR-132-3p, hsa-miR-1321, hsa-miR-1323, hsa-miR-134-5p, hsa-miR-1343-5p,
hsa-miR-135a-3p, hsa-miR-138-5p, hsa-miR-142-3p, hsa-miR-143-5p, hsa-miR-1468-3p, hsa-miR-146a-3p, hsa-miR-148b-3p, hsa-miR-149-3p, hsa-miR-155-5p, hsa-miR-1587, hsa-miR-15a-5p, hsa-miR-15b-5p, hsa-miR-16-5p, hsa-miR-17-3p, hsa-miR-17-5p, hsa-miR-182-5p, hsa-miR-1827, hsa-miR-186-5p, hsa-miR-18a-3p, hsa-miR-1909-3p, hsa-miR-1913, hsa-miR-192-3p, hsa-miR-193b-3p, hsa-miR-195-5p, hsa-miR-196a-3p,
hsa-miR-196a-5p, hsa-miR-196b-5p, hsa-miR-197-3p, hsa-miR-1976, hsa-miR-19a-3p, hsa-miR-19b-3p, hsa-miR-204-5p, hsa-miR-20a-5p, hsa-miR-20b-5p, hsa-miR-21-3p, hsa-miR-21-5p, hsa-miR-210-3p, hsa-miR-211-3p, hsa-miR-212-3p, hsa-miR-214-3p, hsa-miR-215-5p, hsa-miR-216a-5p, hsa-miR-218-1-3p, hsa-miR-218-5p, hsa-miR-222-3p, hsa-miR-223-3p, hsa-miR-223-5p, hsa-miR-2277-5p, hsa-miR-23b-3p, hsa-miR-24-3p,
hsa-miR-2682-5p, hsa-miR-26b-5p, hsa-miR-296-3p, hsa-miR-297, hsa-miR-299-3p, hsa-miR-301a-3p, hsa-miR-301a-5p, hsa-miR-301b-3p, hsa-miR-301b-5p, hsa-miR-302c-5p, hsa-miR-3065-3p, hsa-miR-3074-5p, hsa-miR-30a-3p, hsa-miR-30a-5p, hsa-miR-30b-5p, hsa-miR-30c-1-3p, hsa-miR-30c-2-3p, hsa-miR-30c-5p, hsa-miR-30d-3p, hsa-miR-30d-5p, hsa-miR-30e-3p, hsa-miR-30e-5p, hsa-miR-3119, hsa-miR-3120-5p, hsa-miR-3122,
hsa-miR-3127-3p, hsa-miR-3129-3p, hsa-miR-3133, hsa-miR-3135a, hsa-miR-3135b, hsa-miR-3140-3p, hsa-miR-3148, hsa-miR-3151-5p, hsa-miR-3153, hsa-miR-3157-5p, hsa-miR-3162-3p, hsa-miR-3171, hsa-miR-3184-5p, hsa-miR-3185, hsa-miR-3187-3p, hsa-miR-3187-5p, hsa-miR-32-3p, hsa-miR-32-5p, hsa-miR-320a-3p, hsa-miR-320b, hsa-miR-320c, hsa-miR-320d, hsa-miR-320e, hsa-miR-324-3p, hsa-miR-328-3p,
hsa-miR-328-5p, hsa-miR-329-3p, hsa-miR-329-5p, hsa-miR-331-3p, hsa-miR-335-3p, hsa-miR-335-5p, hsa-miR-338-3p, hsa-miR-339-5p, hsa-miR-33a-3p, hsa-miR-340-5p, hsa-miR-342-3p, hsa-miR-34a-5p, hsa-miR-34b-5p, hsa-miR-34c-3p, hsa-miR-34c-5p, hsa-miR-3605-3p, hsa-miR-3609, hsa-miR-361-3p, hsa-miR-3613-3p, hsa-miR-3614-5p, hsa-miR-362-3p, hsa-miR-362-5p, hsa-miR-3620-3p, hsa-miR-3620-5p, hsa-miR-3652,
hsa-miR-3664-5p, hsa-miR-3666, hsa-miR-3672, hsa-miR-3675-3p, hsa-miR-3684, hsa-miR-3685, hsa-miR-370-3p, hsa-miR-3714, hsa-miR-371a-5p, hsa-miR-371b-5p, hsa-miR-372-5p, hsa-miR-373-5p, hsa-miR-374a-3p, hsa-miR-374c-5p, hsa-miR-377-3p, hsa-miR-377-5p, hsa-miR-378a-3p, hsa-miR-378g, hsa-miR-383-3p, hsa-miR-3913-5p, hsa-miR-3919, hsa-miR-3921, hsa-miR-3926, hsa-miR-3937, hsa-miR-3940-5p,
hsa-miR-3942-3p, hsa-miR-3960, hsa-miR-3976, hsa-miR-409-3p, hsa-miR-421, hsa-miR-423-5p, hsa-miR-424-5p, hsa-miR-4252, hsa-miR-4265, hsa-miR-4270, hsa-miR-4272, hsa-miR-4279, hsa-miR-4284, hsa-miR-4292, hsa-miR-4293, hsa-miR-4294, hsa-miR-4295, hsa-miR-4296, hsa-miR-4302, hsa-miR-4303, hsa-miR-4308, hsa-miR-432-3p, hsa-miR-4320, hsa-miR-4322, hsa-miR-4328,
hsa-miR-4421, hsa-miR-4422, hsa-miR-4423-5p, hsa-miR-4428, hsa-miR-4429, hsa-miR-4430, hsa-miR-4433a-3p, hsa-miR-4435, hsa-miR-4438, hsa-miR-4441, hsa-miR-4446-3p, hsa-miR-4447, hsa-miR-4456, hsa-miR-4467, hsa-miR-4468, hsa-miR-4472, hsa-miR-4480, hsa-miR-4481, hsa-miR-4485-5p, hsa-miR-4488, hsa-miR-4491, hsa-miR-4492, hsa-miR-4498, hsa-miR-449a, hsa-miR-449b-3p,
hsa-miR-449b-5p, hsa-miR-449c-5p, hsa-miR-4501, hsa-miR-4505, hsa-miR-4507, hsa-miR-450a-1-3p, hsa-miR-452-5p, hsa-miR-4520-5p, hsa-miR-4522, hsa-miR-4530, hsa-miR-4534, hsa-miR-454-3p, hsa-miR-455-3p, hsa-miR-455-5p, hsa-miR-4635, hsa-miR-4640-3p, hsa-miR-4644, hsa-miR-4649-5p, hsa-miR-4653-5p, hsa-miR-4654, hsa-miR-4656, hsa-miR-4657, hsa-miR-4668-5p, hsa-miR-4670-3p, hsa-miR-4675,
hsa-miR-4676-3p, hsa-miR-4684-5p, hsa-miR-4688, hsa-miR-4691-3p, hsa-miR-4691-5p, hsa-miR-4693-5p, hsa-miR-4697-3p, hsa-miR-4697-5p, hsa-miR-4698, hsa-miR-4701-5p, hsa-miR-4706, hsa-miR-4708-3p, hsa-miR-4709-3p, hsa-miR-4711-3p, hsa-miR-4712-5p, hsa-miR-4717-3p, hsa-miR-4720-3p, hsa-miR-4722-3p, hsa-miR-4722-5p, hsa-miR-4723-5p, hsa-miR-4725-5p, hsa-miR-4728-5p, hsa-miR-4734, hsa-miR-4739, hsa-miR-4741,
hsa-miR-4745-5p, hsa-miR-4749-5p, hsa-miR-4753-3p, hsa-miR-4756-5p, hsa-miR-4758-5p, hsa-miR-4762-3p, hsa-miR-4763-3p, hsa-miR-4764-5p, hsa-miR-4766-3p, hsa-miR-4768-3p, hsa-miR-4768-5p, hsa-miR-4769-5p, hsa-miR-4773, hsa-miR-4777-3p, hsa-miR-4787-5p, hsa-miR-4793-3p, hsa-miR-4796-3p, hsa-miR-4797-5p, hsa-miR-4803, hsa-miR-483-3p, hsa-miR-484, hsa-miR-485-5p, hsa-miR-486-3p, hsa-miR-490-3p, hsa-miR-491-5p,
hsa-miR-497-3p, hsa-miR-497-5p, hsa-miR-498-5p, hsa-miR-5001-5p, hsa-miR-5003-5p, hsa-miR-5007-5p, hsa-miR-500b-5p, hsa-miR-501-5p, hsa-miR-504-3p, hsa-miR-504-5p, hsa-miR-505-3p, hsa-miR-505-5p, hsa-miR-506-3p, hsa-miR-508-5p, hsa-miR-5089-5p, hsa-miR-5090, hsa-miR-513c-5p, hsa-miR-514b-5p, hsa-miR-5189-5p, hsa-miR-5197-3p, hsa-miR-519a-3p, hsa-miR-519b-3p, hsa-miR-519c-3p, hsa-miR-519d-3p, hsa-miR-526b-3p,
hsa-miR-532-3p, hsa-miR-539-5p, hsa-miR-541-3p, hsa-miR-548a-5p, hsa-miR-548aa, hsa-miR-548ab, hsa-miR-548ac, hsa-miR-548ad-5p, hsa-miR-548ae-3p, hsa-miR-548ae-5p, hsa-miR-548ah-3p, hsa-miR-548ah-5p, hsa-miR-548aj-3p, hsa-miR-548aj-5p, hsa-miR-548ak, hsa-miR-548am-3p, hsa-miR-548am-5p, hsa-miR-548ap-3p, hsa-miR-548ap-5p, hsa-miR-548aq-3p, hsa-miR-548aq-5p, hsa-miR-548ar-5p, hsa-miR-548as-3p, hsa-miR-548as-5p, hsa-miR-548au-5p,
hsa-miR-548aw, hsa-miR-548ay-5p, hsa-miR-548b-5p, hsa-miR-548bb-3p, hsa-miR-548bb-5p, hsa-miR-548c-3p, hsa-miR-548c-5p, hsa-miR-548d-3p, hsa-miR-548d-5p, hsa-miR-548e-5p, hsa-miR-548f-5p, hsa-miR-548g-5p, hsa-miR-548h-3p, hsa-miR-548h-5p, hsa-miR-548i, hsa-miR-548j-3p, hsa-miR-548j-5p, hsa-miR-548o-3p, hsa-miR-548o-5p, hsa-miR-548p, hsa-miR-548s, hsa-miR-548t-3p, hsa-miR-548w, hsa-miR-548x-3p, hsa-miR-548x-5p,
hsa-miR-548y, hsa-miR-548z, hsa-miR-551b-3p, hsa-miR-551b-5p, hsa-miR-552-3p, hsa-miR-552-5p, hsa-miR-555, hsa-miR-5582-5p, hsa-miR-5583-5p, hsa-miR-5586-3p, hsa-miR-5587-3p, hsa-miR-5587-5p, hsa-miR-559, hsa-miR-567, hsa-miR-5681b, hsa-miR-5683, hsa-miR-5692a, hsa-miR-5693, hsa-miR-5696, hsa-miR-5698, hsa-miR-5699-3p, hsa-miR-570-3p, hsa-miR-5702, hsa-miR-5787, hsa-miR-579-3p,
hsa-miR-581, hsa-miR-586, hsa-miR-587, hsa-miR-588, hsa-miR-592, hsa-miR-593-3p, hsa-miR-6081, hsa-miR-6089, hsa-miR-612, hsa-miR-6124, hsa-miR-6132, hsa-miR-615-3p, hsa-miR-616-5p, hsa-miR-626, hsa-miR-627-3p, hsa-miR-627-5p, hsa-miR-637, hsa-miR-6499-3p, hsa-miR-6500-3p, hsa-miR-6501-5p, hsa-miR-6507-3p, hsa-miR-6507-5p, hsa-miR-651-3p, hsa-miR-6510-3p, hsa-miR-6512-3p,
hsa-miR-6513-5p, hsa-miR-652-3p, hsa-miR-654-5p, hsa-miR-655-3p, hsa-miR-661, hsa-miR-664b-3p, hsa-miR-665, hsa-miR-6720-5p, hsa-miR-6721-5p, hsa-miR-6722-3p, hsa-miR-6727-3p, hsa-miR-6729-5p, hsa-miR-6733-3p, hsa-miR-6733-5p, hsa-miR-6739-5p, hsa-miR-6740-3p, hsa-miR-6742-5p, hsa-miR-6743-5p, hsa-miR-6747-3p, hsa-miR-6748-3p, hsa-miR-6748-5p, hsa-miR-6749-3p, hsa-miR-6751-3p, hsa-miR-6751-5p, hsa-miR-6752-5p,
hsa-miR-6754-5p, hsa-miR-6756-3p, hsa-miR-6759-5p, hsa-miR-6762-3p, hsa-miR-6768-5p, hsa-miR-6769a-5p, hsa-miR-6769b-5p, hsa-miR-6771-3p, hsa-miR-6773-3p, hsa-miR-6775-5p, hsa-miR-6777-3p, hsa-miR-6778-3p, hsa-miR-6784-3p, hsa-miR-6785-5p, hsa-miR-6788-5p, hsa-miR-6791-5p, hsa-miR-6792-3p, hsa-miR-6793-5p, hsa-miR-6795-5p, hsa-miR-6796-3p, hsa-miR-6796-5p, hsa-miR-6799-5p, hsa-miR-6801-5p, hsa-miR-6803-5p, hsa-miR-6804-5p,
hsa-miR-6805-5p, hsa-miR-6808-5p, hsa-miR-6809-5p, hsa-miR-6817-3p, hsa-miR-6825-5p, hsa-miR-6827-5p, hsa-miR-6829-5p, hsa-miR-6833-3p, hsa-miR-6835-3p, hsa-miR-6835-5p, hsa-miR-6836-5p, hsa-miR-6838-3p, hsa-miR-6838-5p, hsa-miR-6842-5p, hsa-miR-6847-3p, hsa-miR-6849-3p, hsa-miR-6852-5p, hsa-miR-6860, hsa-miR-6862-3p, hsa-miR-6864-3p, hsa-miR-6865-3p, hsa-miR-6868-3p, hsa-miR-6870-5p, hsa-miR-6871-3p, hsa-miR-6871-5p,
hsa-miR-6873-3p, hsa-miR-6876-3p, hsa-miR-6879-3p, hsa-miR-6882-3p, hsa-miR-6883-5p, hsa-miR-6885-5p, hsa-miR-6887-5p, hsa-miR-6888-3p, hsa-miR-6893-3p, hsa-miR-6893-5p, hsa-miR-7106-3p, hsa-miR-7106-5p, hsa-miR-7108-3p, hsa-miR-7109-5p, hsa-miR-7110-3p, hsa-miR-7110-5p, hsa-miR-7111-5p, hsa-miR-7112-5p, hsa-miR-7152-5p, hsa-miR-7158-5p, hsa-miR-744-3p, hsa-miR-744-5p, hsa-miR-759, hsa-miR-762, hsa-miR-766-3p,
hsa-miR-766-5p, hsa-miR-770-5p, hsa-miR-7703, hsa-miR-7845-5p, hsa-miR-7851-3p, hsa-miR-8055, hsa-miR-8063, hsa-miR-8072, hsa-miR-8077, hsa-miR-8081, hsa-miR-8082, hsa-miR-8485, hsa-miR-873-3p, hsa-miR-875-3p, hsa-miR-877-3p, hsa-miR-877-5p, hsa-miR-887-5p, hsa-miR-892a, hsa-miR-892c-3p, hsa-miR-9-5p, hsa-miR-92a-2-5p, hsa-miR-92a-3p, hsa-miR-92b-3p, hsa-miR-93-3p, hsa-miR-93-5p,
hsa-miR-937-5p, hsa-miR-939-3p, hsa-miR-939-5p, hsa-miR-940, hsa-miR-942-5p, hsa-miR-98-5p, hsa-miR-99a-3p, hsa-miR-99b-3p
